Relations of Homo sapiens LRFN5 in MSigDB transcription factor motif sets, through Pathway Commons

LRFN5 has its expression controlled by ALX1; ATP12A; CDC5L; CEBPA; EGR1; EGR4; ESRRA; FOXO4; GTF3A; LHX3; MAX; MAZ; MYB; MYC; MYOD1; PAX4; POU2F1; POU3F2; PPARA; PRRX2; REPIN1; SF1; SP1; TCF3; TRAF4.
LRFN5 has its expression controlled by UBP1; VSX1; ZBTB14; ZEB1; ZHX2.